Organism: Mus musculus
Source: miRecords validated targets

Validated targets (1):
- Dkk-1: PMID 19628328

microRNA: mmu-miR-295
